# cellular response to actinomycin D

Organism: Homo sapiens
Source: Gene Ontology annotations
Aspect: biological process
Evidence codes: IDA direct assay

Any process that results in a change in state or activity of a cell (in terms of movement, secretion, enzyme production, gene expression, etc.) as a result of an actinomycin D stimulus.

Genes annotated directly (1):
- TP53 (tumor protein p53): involved in, IDA PMID:15314173

Identifier: GO:0072717
Parent terms: is a cellular response to antibiotic; is a response to actinomycin D; is a cellular response to nitrogen compound; is a cellular response to oxygen-containing compound
